type II activin receptor binding
Mus musculus, Gene Ontology annotations

Binding to a type II activin receptor.

Identifier: GO:0070699
Parent terms: is a activin receptor binding
Aspect: molecular function
Evidence codes: IBA biological aspect of ancestor; IEA electronic annotation; IPI physical interaction; ISO sequence orthology

Genes annotated directly (3):
- Magi2 (membrane associated guanylate kinase, WW and PDZ domain containing 2): enables, IPI with Acvr2a PMID:16648306; IBA
- Synj2bp (synaptojanin 2 binding protein): enables, IPI with Acvr2a PMID:16648306
- Inhba (inhibin beta-A): enables, IEA; ISO
